Joubert syndrome 20
Danio rerio, Alliance of Genome Resources disease annotations

A Joubert syndrome that has material basis in compound heterozygous mutation in the TMEM231 gene on chromosome 16q23.

Identifier: DOID:0110989
Synonyms: JBTS20
Parent terms: is a Joubert syndrome
Evidence codes: IEA electronic annotation

Associated genes (1):
- tmem231 (transmembrane protein 231): implicated via orthology, IEA based on TMEM231 (Hsa)
